Organism: Homo sapiens
Source: Harmonizome dataset GeneRIF Biological Term Annotations
Set type: biological term
Association: gene-biological term associations from literature-supported statements describing functions of genes
Measurement: association by literature curation

Genes (30):
APC, APP, AURKA, BAX, BMPR1A, BRAF, BRIP1, CA9, CASP1, CTNNB1, E2F4, ETS1, EXO1, FHL2, HFE, IGF1, MLH1, MLH3, MMP1, MMP9, MSH2, MSH6, MUC1, MUTYH, MYH11,
PMS2, RPS20, TARBP2, TGFB1, TGFBR2

Gene list: nonpolyposis
